Disease: optic atrophy 5
Species: Xenopus laevis
Database: Alliance of Genome Resources disease annotations
Description: An optic atrophy characterized by degeneration of retinal ganglion cells resulting in slowly progressive visual loss with variable onset from the first to third decades that has material basis in heterozygous of mutation in DNM1L on chromosome 12p11.21.
Identifier: DOID:0111438
Synonyms: OPA5
Parent terms: is a autosomal dominant disease; is a Hereditary Optic Atrophies
Evidence codes: IEA electronic annotation

Associated genes (2):
- dnm1l.S (dynamin 1-like S homeolog): implicated via orthology, IEA based on DNM1L (Hsa)
- dnm1l.L (dynamin 1-like L homeolog): implicated via orthology, IEA based on DNM1L (Hsa)
